# PIRARUBICIN

Organism: Homo sapiens
Source: DGIdb

Targets (9):
- ABCC1 (ATP binding cassette subfamily C member 1 (ABCC1 blood group)): NCI
- FEN1 (flap structure-specific endonuclease 1): DTC
- GLS (glutaminase): DTC
- HTT (huntingtin): DTC
- KMT2A (lysine methyltransferase 2A): DTC
- MYCN (MYCN proto-oncogene, bHLH transcription factor): NCI
- POLK (DNA polymerase kappa): DTC
- TP53 (tumor protein p53): JAX-CKB
- USP1 (ubiquitin specific peptidase 1): DTC
